# nicotinic acid riboside biosynthetic process

Organism: Candida albicans SC5314
Source: Gene Ontology annotations
Aspect: biological process
Evidence codes: IBA biological aspect of ancestor

The chemical reactions and pathways resulting in the formation of nicotinic acid riboside, the product of the formation of a glycosidic bond between ribose and nicotinic acid.

Genes annotated directly (1):
- ISN1 (IMP 5'-nucleotidase): involved in, IBA

Identifier: GO:0071592
Synonyms: D-ribosylnicotinic acid biosynthetic process; nicotinic acid riboside anabolism; nicotinic acid riboside biosynthesis; nicotinic acid riboside formation; nicotinic acid riboside synthesis
Parent terms: is a pyridine nucleoside biosynthetic process
